Organism: Xenopus tropicalis
Source: Gene Ontology annotations
Aspect: molecular function
Evidence codes: IBA biological aspect of ancestor; IEA electronic annotation

Genes annotated directly (3):
- syt7 (synaptotagmin 7): enables, IEA; IBA
- LOC100491227 (synaptosomal-associated protein 25): enables, IEA
- snap25 (synaptosome associated protein 25kDa): enables, IEA

Genes annotated directly: enables, IBA (55):
cplx2 exoc3l4 stx5 sec24d sec24b sec24c vps50 stx7 exoc3 lman1l syt8 syt4 stx3 stx2 syt11 sec24a XB5845204 gosr2 cplx1 vti1a LOC100496796 exoc3l2 vamp7 nbas syt17
exoc3l1 syt13 syt5 stx16 stx1b ankrd27 syt3 syt12 uvrag syt1 syt10 stx12 picalm picalml syt2 syt6 snap91 snapin stx4 vti1b cplx4 syt15 baiap3 stx1a LOC100497338
tsnare1 syt9 znf385b LOC100491292 tnfaip2

GO term: SNARE binding
Binding to a SNARE (soluble N-ethylmaleimide-sensitive factor attached protein receptor) protein.
Identifier: GO:0000149
Synonyms: SNAP receptor binding
Parent terms: is a protein binding
